regulation of cholesterol transport (GO:0032374)
Homo sapiens, miEAA, GO Annotations indirect mature

microRNAs (13):
hsa-miR-1-3p, hsa-miR-192-5p, hsa-miR-205-5p, hsa-miR-215-5p, hsa-miR-27b-3p, hsa-miR-335-5p, hsa-miR-338-5p, hsa-miR-33a-5p, hsa-miR-4477b, hsa-miR-545-3p, hsa-miR-651-3p, hsa-miR-7856-5p, hsa-miR-9-5p
